Gene list: wide pore channel activity
Species: Homo sapiens
Database: Harmonizome dataset GO Molecular Function Annotations 2015
Description: Enables the transport of a solute across a membrane via a large pore, un-gated channel. Examples include gap junctions, which transport substances from one cell to another; and porins which transport substances in and out of bacteria, mitochondria and chloroplasts. (Gene Ontology, GO_0022829)
Link: http://amigo.geneontology.org/amigo/term/GO:0022829
Set type: molecular function

Genes (22):
- GJD2 (gap junction protein delta 2)
- TOMM40L (translocase of outer mitochondrial membrane 40 like)
- GJB2 (gap junction protein beta 2)
- VDAC3 (voltage dependent anion channel 3)
- TOMM40 (translocase of outer mitochondrial membrane 40)
- AQP4 (aquaporin 4)
- PRF1 (perforin 1)
- AQP9 (aquaporin 9)
- GJA3 (gap junction protein alpha 3)
- PANX2 (pannexin 2)
- GJD3 (gap junction protein delta 3)
- VDAC1 (voltage dependent anion channel 1)
- PANX1 (pannexin 1)
- GJA5 (gap junction protein alpha 5)
- VDAC2 (voltage dependent anion channel 2)
- PANX3 (pannexin 3)
- GJB3 (gap junction protein beta 3)
- GJA8 (gap junction protein alpha 8)
- GJA10 (gap junction protein alpha 10)
- GJA1 (gap junction protein alpha 1)
- GJC2 (gap junction protein gamma 2)
- GJC1 (gap junction protein gamma 1)
